eukaryotic 48S preinitiation complex
Homo sapiens, miEAA, miRPathDB GO Cellular component mature

microRNAs (6):
hsa-miR-155-5p, hsa-miR-16-5p, hsa-miR-3136-3p, hsa-miR-3937, hsa-miR-615-3p, hsa-miR-7155-3p
